GO term: digestive hormone activity
Species: Rattus norvegicus
Database: Gene Ontology annotations
Description: The action characteristic of a hormone that takes part in the digestion process.
Identifier: GO:0046659
Parent terms: is a hormone activity
Aspect: molecular function
Evidence codes: IDA direct assay; ISO sequence orthology

Genes annotated directly (1):
- Sct (secretin): enables, IDA PMID:3047699; ISO
